GO term: nuclear retinoid X receptor binding
Species: Mus musculus
Database: Gene Ontology annotations
Description: Binding to a nuclear retinoid X receptor.
Identifier: GO:0046965
Synonyms: RXR binding
Parent terms: is a nuclear retinoic acid receptor binding
Aspect: molecular function
Evidence codes: IBA biological aspect of ancestor; IDA direct assay; IEA electronic annotation; IMP mutant phenotype; IPI physical interaction; ISO sequence orthology; ISS sequence or structural similarity

Genes annotated directly (14):
- Tacc1 (transforming, acidic coiled-coil containing protein 1): enables, IDA PMID:20078863; ISO
- Nr0b2 (nuclear receptor subfamily 0, group B, member 2): enables, ISO; IEA
- Arid5a (AT-rich interaction domain 5A): enables, IEA; ISO
- Nr1h2 (nuclear receptor subfamily 1, group H, member 2): enables, IDA PMID:7760852; ISO
- Med25 (mediator complex subunit 25): enables, IPI with Rxra PMID:17641689; ISO
- Nrip1 (nuclear receptor interacting protein 1): enables, IPI with Rxrb PMID:10531331; IBA
- Ncor1 (nuclear receptor co-repressor 1): enables, IDA PMID:7760852; IDA PMID:8961273; ISO
- Ncoa1 (nuclear receptor coactivator 1): enables, ISO; IEA
- Hmga1 (high mobility group AT-hook 1): enables, ISS; ISO
- Rarg (retinoic acid receptor, gamma): enables, IMP PMID:18439490
- Nr1h4 (nuclear receptor subfamily 1, group H, member 4): enables, IDA PMID:7760852
- Vdr (vitamin D (1,25-dihydroxyvitamin D3) receptor): enables, IEA; ISO
- Uimc1 (ubiquitin interaction motif containing 1): enables, IDA PMID:7760852
- Nsd1 (nuclear receptor-binding SET-domain protein 1): enables, IPI with Rxra PMID:9628876

Genes annotated directly: enables, ISO (9):
Fus, Ncoa2, Ncoa6, Ncor2, Nr1h3, Pparg, Psmc3ip, Rarb, Sumo2
